Organism: Rattus norvegicus
Source: Gene Ontology annotations
Aspect: biological process
Evidence codes: IBA biological aspect of ancestor; IDA direct assay; IEA electronic annotation; IMP mutant phenotype; ISO sequence orthology; ISS sequence or structural similarity

Genes annotated directly (6):
- Slc28a1 (solute carrier family 28 member 1): involved in, ISS; IBA; ISO
- Slc28a2 (solute carrier family 28 member 2): involved in, ISO
- Slc28a3 (solute carrier family 28 member 3): involved in, ISO
- Slc29a1 (solute carrier family 29 member 1): involved in, IMP PMID:19135251; IDA PMID:9353301; ISS; IBA; 2 more
- Slc29a2 (solute carrier family 29 member 2): involved in, IMP PMID:19135251; IDA PMID:9353301; ISS; IBA; 1 more
- Slc29a3 (solute carrier family 29 member 3): involved in, ISS; ISO

GO term: uridine transmembrane transport
The directed movement of uridine, uracil riboside, across a lipid bilayer, by means of some agent such as a transporter or pore.
Identifier: GO:0015862
Parent terms: is a pyrimidine nucleoside transport; is a pyrimidine-containing compound transmembrane transport; is a nucleoside transmembrane transport
